MAPK1/MAPK3 signaling
Homo sapiens, Harmonizome dataset Reactome Pathways 2024

Link: https://reactome.org/PathwayBrowser/#/R-HSA-5684996
Set type: pathway
Association: protein-pathway associations from curated pathways
Measurement: association by literature curation

Genes (270):
ABHD17A, FGF17, PSMD6, UBB, PPP5C, PEBP1, RASAL2, PPP2R1A, VWF, EREG, SPRED3, SHC1, FLT3, LAMTOR2, IL2, PEA15, LAT, FGA, ARRB1, PSMA2, PPP2R5A, CALM1, PPP2R5D, GOLGA7, PSMD14,
PSMC4, PSMC1, KSR1, ADRM1, PPP2R5E, NRG1, FGF4, FGF10, PSMB4, DLG1, FGF5, PTPRA, PDE6D, FYN, CSK, SYNGAP1, HGF, PSMD8, RAF1, PIK3R2, IL5, FGF8, WDR83, FGF3, FGFR1,
RASA2, PSMD2, DLG2, CAMK2B, ZDHHC9, PPP2CA, FGFR3, ICMT, PTPN3, RGL3, RASGEF1A, GDNF, FGFR4, GRB2, PSMB2, FGB, PTPN7, KRAS, SPTBN2, HRAS, FGF6, SEM1, ARL2, PRKG2, UBC,
NRAS, FGF1, PSMA7, USP17L2, SPTBN4, NRG2, PDGFB, PSMA1, DLG4, DLG3, TGFA, BRAF, UBA52, PSMD7, IQGAP1, PRKCQ, SRC, ARTN, SPRED1, RET, CNKSR1, ACTB, PTK2, SHC2, PDGFRA,
PSMA5, PPP2R1B, FRS3, MRAS, TLN1, GFRA4, ITGB3, SPTBN5, GFRA3, PPP2CB, KLB, PIK3CA, PSMB5, EPGN, FGF18, KBTBD7, BTC, LYPLA1, KSR2, FGF19, RASGRP1, FGF7, FLT3LG, KL, DUSP5,
ARAF, EGF, JAK1, IL6, SOS1, PSMC6, PIK3CB, MAP2K1, CUL3, RASA3, CDK1, PHB1, PAQR3, PDGFA, IL3, EGFR, NEFL, FGF9, PSPN, ITGA2B, ARRB2, CNKSR2, MARK3, ERBB4, MET,
FGF2, RASGRF1, GFRA2, RAPGEF2, NRTN, MAPK3, IL2RG, DUSP6, RBX1, FGG, RASGRP3, RGL2, SPRED2, FNTB, PSMC2, JAK2, CSF2RB, DUSP8, RALGDS, CSF2RA, BCL2L1, IL5RA, DUSP10, IL6R, MAP2K2,
MAPK12, FGF22, ERBB3, CAMK2A, KITLG, PSMB1, DUSP7, BRAP, KIT, GRIN1, NRG4, IL2RB, RAP1B, PSMC3, SHOC2, PIK3R1, AREG, FRS2, ANGPT1, MAPK1, PSMB3, NF1, NCAM1, SHC3, FNTA,
VCL, LRRC7, PTPN11, RCE1, SPTB, DUSP2, IRS2, ABHD17C, PSMA6, PPP2R5B, DUSP16, PSMB6, CAMK2D, IRS1, MAP3K11, SPTA1, FGFR2, GRIN2B, ACTN2, YWHAB, GRIN2D, RPS27A, DUSP9, JAK3, IL6ST,
CAMK2G, DUSP1, IL17RD, PSMA3, FN1, PSMD13, PSMC5, PDGFRB, SPTAN1, RASAL1, ACTG1, RASGRF2, FGF16, LAMTOR3, PSMD3, ERBB2, PSMD11, IL2RA, RASAL3, FGF23, RAP1A, FGF20, SPTBN1, PSMD1, IL3RA,
PPP2R5C, TEK, RANBP9, DUSP4, ABHD17B, GFRA1, RASA1, PSMD12, RGL1, PSMA4, RASA4, PPP1CC, PPP1CB, TYK2, PSMB7, HBEGF, APBB1IP, NRG3, DAB2IP, RASGRP4
